Colobus polykomos: curated Gene Ontology annotations
Source: UniProt-GOA
Evidence codes: ISS sequence or structural similarity

C-C chemokine receptor activity (molecular function, GO:0016493)
- CCR5 (C-C chemokine receptor type 5): enables, ISS

cytochrome-c oxidase activity (molecular function, GO:0004129)
- MT-CO1 (Cytochrome c oxidase subunit 1): enables, ISS; contributes to, ISS

quinol-cytochrome-c reductase activity (molecular function, GO:0008121)
- UQCRFS1 (Cytochrome b-c1 complex subunit Rieske, mitochondrial): enables, ISS

receptor antagonist activity (molecular function, GO:0048019)
- ASIP (Agouti-signaling protein): enables, ISS

type 1 melanocortin receptor binding (molecular function, GO:0070996)
- ASIP: enables, ISS

melanin biosynthetic process (biological process, GO:0042438)
- ASIP: involved in, ISS

negative regulation of adenylate cyclase-activating G protein-coupled receptor signaling pathway (biological process, GO:0106072)
- ASIP: involved in, ISS

external side of plasma membrane (cellular component, GO:0009897)
- CCR5: located in, ISS

extracellular region (cellular component, GO:0005576)
- ASIP: located in, ISS

mitochondrial inner membrane (cellular component, GO:0005743)
- MT-CO1: located in, ISS

plasma membrane (cellular component, GO:0005886)
- CCR5: located in, ISS

respiratory chain complex IV (cellular component, GO:0045277)
- MT-CO1: part of, ISS
